Organism: Homo sapiens
Source: miEAA, miRTarBase mature

microRNAs (28):
- hsa-miR-1226-3p
- hsa-miR-1228-3p
- hsa-miR-129-5p
- hsa-miR-146b-3p
- hsa-miR-18a-3p
- hsa-miR-1913
- hsa-miR-219b-3p
- hsa-miR-3173-5p
- hsa-miR-324-3p
- hsa-miR-342-3p
- hsa-miR-346
- hsa-miR-3667-3p
- hsa-miR-4282
- hsa-miR-4530
- hsa-miR-4691-5p
- hsa-miR-6069
- hsa-miR-634
- hsa-miR-6749-3p
- hsa-miR-6752-3p
- hsa-miR-6792-3p
- hsa-miR-6795-3p
- hsa-miR-6799-3p
- hsa-miR-6826-3p
- hsa-miR-6886-3p
- hsa-miR-6887-3p
- hsa-miR-7976
- hsa-miR-874-3p
- hsa-miR-938

microRNA set: FAM107A
